embryonic lethality during organogenesis
Mus musculus (genes given as human orthologs), Harmonizome dataset MPO Gene-Phenotype Associations

death anytime between embryo turning and the completion of organogenesis (Mus: E9-9.5 to less than E14) (Mammalian Phenotype Ontology, MP_0006207)

Link: http://www.informatics.jax.org/searches/Phat.cgi?id=MP:0006207
Set type: phenotype
Association: gene-phenotype associations from phenotyping studies of knockout mice
Measurement: association by various assays depending on phenotype

Genes (698):
ABI1 ACACA ACD ACTB ACVR1 ACVR1B ACVR2A ACVRL1 ADAM10 ADAMTS9 ADAR ADGRG6 ADM AFDN AFF4 AIFM1 AIP AKAP13 AKIRIN2 ALAS2 ALDH1A2 AMBRA1 AMN AMOT ANGPT1
ANGPTL6 ANKRD11 ANKRD17 ANXA7 AP1M1 APC APEX1 APH1A APOB ARAP3 ARF4 ARID1A ARID3A ARID3B ARL13B ARNT ASCL2 ATP2C1 ATP7A ATRX AXIN1 AXIN2 B4GALT5 BAG1 BAP1
BARX1 BBS1 BBS4 BCAR1 BCL2L11 BCOR BICRAL BMP10 BMP4 BMP8B BMPR2 BPTF BRAF BRAP BRCA1 BRCA2 BRD1 BRD2 BUB1 C1GALT1C1 C1QBP C2CD3 CABIN1 CALCR CAPNS1
CASP8 CBFB CCM2 CCN1 CCNF CDC20 CDH1 CDH2 CDH5 CDK1 CENPA CEP41 CERT1 CFLAR CHD7 CHM CHMP5 CIAO3 CIAPIN1 CIMAP3 CITED2 CNBP COL1A1 COL5A1 COMMD1
COP1 COPS6 COQ7 COX17 CRB2 CREBBP CRIPTO CSK CSNK2A1 CTCF CTDNEP1 CTNNB1 CUBN CUL4B CXADR CYCS DAB2 DAD1 DAG1 DAP3 DAXX DBH DDB1 DDX11 DDX5
DIAPH3 DICER1 DISP1 DLC1 DLL1 DLL4 DLX3 DNAJB6 DNM1L DNMT3B DOT1L DPH1 DPH3 DUSP9 DYNC2H1 DYRK1A DZIP1 E2F3 EBP ECE1 ECSIT EFEMP2 EFNB2 EGFR EGLN1
EHMT1 EHMT2 EIF4G2 ELAVL1 ELF3 ELF5 ELOA ELP1 ENG ENPP2 EP300 EP400 EPAS1 EPB41L5 EPCAM EPHB4 EPOR ERBB2 ERBB3 ERBB4 ERCC1 ERF ERG ERN1 ESPL1
ESRRB ETS2 ETV2 ETV6 EXOC4 F10 F2 F2R F3 F5 FADD FANCL FBN1 FBXL5 FBXW7 FBXW8 FDFT1 FEN1 FENDRR FGF16 FGF8 FGFR1 FGFR2 FHOD3 FKBP8
FKRP FKTN FLI1 FLNB FLRT2 FLRT3 FLT1 FLT4 FLVCR1 FN1 FNTB FOLR1 FOSL1 FOXA2 FOXC2 FOXF1 FOXH1 FOXI3 FOXO1 FOXP4 FOXQ1 FRS2 FURIN FZR1 G6PD
GAB1 GABPB1 GATA1 GATA2 GATA3 GATA4 GATA6 GATAD2A GCK GCM1 GCM2 GFUS GJB2 GJB3 GJC1 GLI3 GLMN GLRX3 GNA13 GNE GPR161 GRB2 GRHL2 GRIP1 GRK2
GTF2IRD1 HAND1 HAND2 HAS2 HCN4 HDAC1 HDAC2 HDAC7 HEG1 HES1 HGS HHEX HIC1 HIF1A HIRA HLA-DOA HMGCL HMGN1 HNRNPU HOPX HOXA13 HSD17B2 HSD17B7 HSP90AB1 HSPD1
HSPG2 HTR2B HTT HUS1 HUWE1 ICMT IFT122 IFT172 IFT38 IFT52 IFT57 IFT88 IHH IKBKB IKBKG IL11RA ILK IMPA1 INPP5E INPP5K INSM1 INTU IPMK ISL1 ITGA4
ITGA5 ITGA7 ITGAV ITGB1 ITGB8 JAG1 JAK2 JARID2 JPH2 JUN JUP KAT2A KAT7 KCNH2 KDM1A KDM6A KDM8 KDR KIAA0586 KIF20B KIF3A KIF3B KIF5B KIT KLF1
KLF2 KLF6 KMT2A KMT2B KMT2D KRAS KRIT1 KRT8 LAMC1 LAMTOR2 LATS2 LBX1 LCMT1 LDHA LEFTY1 LEFTY2 LEMD3 LHX1 LIAS LMO2 LRP1 LRPPRC MAF MAGOH MAP2K1
MAP2K4 MAP2K5 MAP3K3 MAP3K7 MAP4K4 MAPK1 MAPK14 MAPK7 MB MBD4 MDFI MDM4 MECOM MED1 MED12 MED23 MED24 MEF2C MEIS1 MEN1 MESP1 MESP2 MET MFN1 MFN2
MGAT1 MIB1 MIXL1 MKS1 MLST8 MPI MRE11 MSGN1 MTERF3 MTHFD1 MTHFD1L MTOR MTTP MYC MYCN MYH6 MYH9 MYL7 MYO18B MYOCD NACA NCF4 NCKAP1 NCOA6 NCSTN
NDUFA5 NEK7 NELFB NES NF1 NKX2-5 NOA1 NODAL NOTCH1 NOTCH2 NPM1 NR2C2 NR2F2 NR5A2 NR6A1 NRG1 NRP1 NSD1 NSDHL NUMA1 NUMB NUP133 OPA1 OSR1 OTULIN
OTX2 OVOL2 P4HA1 PAK4 PALB2 PARD3 PARVA PATZ1 PAX3 PAXIP1 PCNA PDCD10 PDGFA PDGFRA PDIA3 PDPK1 PDPN PDSS2 PEG10 PEG3 PHACTR4 PHF13 PHGDH PHOX2B PIK3CA
PIK3CB PINX1 PIP5K1C PISD PITX1 PITX2 PKD1 PKD2 PKP2 PLCG1 PLOD3 PLPP3 PMM2 PNN PNP PNPLA6 POFUT1 POGLUT1 POLD1 POLR1B POMT1 POMT2 PON3 POR POU2F1
PPARD PPARG PPP2CA PPP3R1 PPP4C PRDM1 PRDM6 PRKAR1A PRKCI PRKCSH PRKD1 PROCR PTCH1 PTEN PTK2 PTPN11 PTPN12 PTPN23 PTPRB PTPRJ PXN QKI RAB23 RAC1 RAD17
RAD51D RAD54L2 RAD9A RAD9B RAF1 RAPGEF1 RAPGEF2 RASA1 RASIP1 RB1 RBL2 RBM15 RBMS1 RDH10 RECK RERE REST REV3L RFX3 RHBDF1 RHEB RICTOR RIF1 RIGI RLIM
RNASEH1 RNF111 RNF2 RNF7 RRN3 RSPO3 RTEL1 RTTN RUNX1 RYR2 S1PR1 S1PR4 SAFB SALL1 SALL4 SCN5A SCRIB SEC24D SECISBP2 SEL1L SEMA5A SENP2 SEPTIN9 SERPINH1 SETD1B
SETD2 SF1 SHC1 SHH SHOX2 SIRT1 SLC20A1 SLC25A19 SLC25A37 SLC2A1 SLC30A1 SLC31A1 SLC34A2 SLC39A4 SLC8A1 SMAD1 SMAD2 SMAD5 SMARCA4 SMCHD1 SMG1 SMN1 SMO SMYD1 SNX13
SOCS3 SOS1 SOX17 SOX7 SOX9 SP1 SP2 SPINT1 SPINT2 SPTAN1 SRD5A3 SREBF1 SRF SSBP3 STAG1 STIL STIP1 STK11 STRAP SUFU SULF2 SUPV3L1 SURF1 SUZ12 TAB2
TACC3 TAF4 TAL1 TAX1BP1 TBP TBX2 TBX20 TBX3 TBX4 TBX5 TBX6 TBXT TCF7L1 TDG TEAD1 TEK TELO2 TENM4 TFAM TFAP2C TFDP1 TFPI TGFB1 TGFBR1 TGFBR2
TGIF1 TH THBD TIE1 TLN1 TMED2 TMEM100 TMEM14C TMOD1 TMSB4X TNNT2 TNRC6A TP53 TPM1 TRA2B TRIM28 TRIM71 TRIP12 TRPM6 TSC1 TSC2 TTBK2 TTN TXN2 TXNRD1
TXNRD2 UBA5 UBC UBE2N UBP1 UBR4 UBR5 UHRF1 UNC5B USP22 VCAM1 VCAN VCL VDAC1 VEGFA VHL VPS26A VPS54 WASF2 WASL WDR1 WDR19 WDR35 WDR48 WDR83
WLS WNK1 WNT11 WNT3 WNT3A WT1 XBP1 XIAP XIST XPA XRCC2 YAP1 YWHAQ ZEB2 ZFP36L1 ZFPM1 ZFPM2 ZFX ZIC2 ZMIZ1 ZNF148 ZNF274 ZNF48
